Relations of Homo sapiens GBP4 in curated interaction databases, through Pathway Commons

GBP4 interacts with GBP1 (IntAct) [PMID 21151871]; GBP2 (IntAct) [PMID 21151871]; GBP5 (IntAct) [PMID 21151871]; PNPT1 (IntAct/BioGRID) [PMID 30021884].